Gene set: Anemia, severe
Species: Homo sapiens
Database: Enrichr library DisGeNET
Set type: genes associated with a disease
Resource: https://www.disgenet.org

Genes (39):
ACO1, ANO1, BRD1, CBLIF, EPO, EPOR, ETV6, G6PD, GJA1, GLRX5, GPT, HAMP, HBA1, HBA2, HBB, HBG1, HIF1A, HMOX1, HPGD, IFNA1, IFNA13, IL10, IL2, IL3, IL4,
ITPA, KITLG, KLF1, MIR144, NPM1, OSR1, PER2, RPS19, SLCO2A1, STEAP3, STING1, TFRC, TYMP, TYMS
